Organism: Candida tropicalis MYA-3404
Source: Gene Ontology annotations
Aspect: molecular function
Evidence codes: IEA electronic annotation

Genes annotated directly: enables, IEA (86):
- ADP1 (putative ATP-dependent permease)
- AFG3 (AAA family ATPase)
- ATM1 (ATP-binding cassette Fe/S cluster precursor transporter)
- ATP2 (F1F0 ATP synthase subunit beta)
- CAF16 (putative ATP-binding cassette family ATPase)
- CDC47 (DNA replication licensing factor MCM7)
- CDC48 (AAA family ATPase)
- CDC6 (AAA family ATPase)
- CDR2 (Cdr2p)
- CDR4 (Cdr4p)
- CEF3 (translation elongation factor EF-3)
- CTF18 (Ctf18p)
- CTRG_00286 (pleiotropic drug resistance family ABC transporter)
- CTRG_00503 (uncharacterized protein)
- CTRG_00638 (pleiotropic drug resistance family ABC transporter)
- CTRG_00657 (bifunctional AAA family ATPase chaperone/translocase)
- CTRG_00667 (RNA helicase)
- CTRG_00753 (ATP-binding protein)
- CTRG_01134 (m-AAA protease subunit)
- CTRG_01205 (protein SNQ2)
- CTRG_01943 (uncharacterized protein)
- CTRG_02082 (uncharacterized protein)
- CTRG_02323 (DEAH-box RNA-dependent ATPase)
- CTRG_02517 (uncharacterized protein)
- CTRG_02518 (uncharacterized protein)
- CTRG_02526 (pleiotropic drug resistance family ABC transporter)
- CTRG_02576 (pleiotropic drug resistance family ABC transporter)
- CTRG_02606 (pleiotropic drug resistance family ABC transporter)
- CTRG_02609 (ATP-dependent bile acid permease)
- CTRG_02620 (uncharacterized protein)
- CTRG_02798 (uncharacterized protein)
- CTRG_03034 (uncharacterized protein)
- CTRG_03097 (AAA family ATPase)
- CTRG_03204 (uncharacterized protein)
- CTRG_03209 (uncharacterized protein)
- CTRG_03526 (pleiotropic drug resistance family ABC transporter)
- CTRG_03731 (ATP-dependent RNA helicase)
- CTRG_03763 (uncharacterized protein)
- CTRG_03773 (RuvB family ATP-dependent DNA helicase pontin)
- CTRG_04178 (ATP-dependent 5'-3' DNA helicase)
- CTRG_04789 (ssDNA-dependent ATPase)
- CTRG_05023 (metal resistance protein YCF1)
- CTRG_05498 (protein SNQ2)
- CTRG_06068 (uncharacterized protein)
- CTRG_06082 (putative RNA helicase)
- DLH1 (recombinase)
- ELF1 (Elf1p)
- GCN20 (putative AAA family ATPase)
- HSP104 (chaperone ATPase)
- HSP78 (chaperone ATPase)
- HST6 (ATP-binding cassette alpha-factor transporter)
- KRE30 (ATP-binding cassette family ATPase)
- MCM3 (MCM DNA helicase complex subunit)
- MDL1 (ATP-binding cassette permease)
- MDL2 (Mdl2p)
- MDN1 (AAA family ATPase midasin)
- MODF (Modfp)
- ORC1 (origin recognition complex subunit 1)
- ORC4 (origin recognition complex subunit 4)
- PEX1 (AAA family ATPase peroxin 1)
- PEX6 (AAA family ATPase peroxin 6)
- PIF1 (DNA helicase)
- PIM1 (ATP-dependent Lon protease)
- PR26 (proteasome regulatory particle base subunit)
- PXA1 (ATP-binding cassette long-chain fatty acid transporter)
- PXA2 (ATP-binding cassette long-chain fatty acid transporter)
- RAD51 (recombinase)
- RFC1 (replication factor C subunit 1)
- RFC2 (replication factor C subunit 2)
- RFC5 (replication factor C subunit 5)
- RIX7 (putative AAA family ATPase)
- RLI1 (Fe-S cluster-binding ribosome biosynthesis protein)
- ROA1 (Roa1p)
- RPT1 (proteasome regulatory particle base subunit)
- RPT2 (proteasome regulatory particle base subunit)
- RPT4 (proteasome regulatory particle base subunit)
- RPT5 (proteasome regulatory particle base subunit)
- RPT6 (proteasome regulatory particle base subunit)
- RVB2 (RuvB family ATP-dependent DNA helicase reptin)
- SEC18 (AAA family ATPase)
- SNQ2 (ATP-binding cassette transporter)
- SRP101 (Signal recognition particle receptor subunit alpha)
- SRP54 (RNA-binding signal recognition particle subunit)
- VPS4 (AAA family ATPase)
- YOR1 (ATP-binding cassette transporter)
- YTA6 (putative AAA family ATPase)

Further genes annotated to more specific terms (42):
- SNU114 (U5 snRNP GTPase)
- CTRG_01489 (GTPase)
- TUB1 (alpha-tubulin)
- TEF1 (translation elongation factor EF-1 alpha)
- RHO3 (Rho family GTPase)
- FZO1 (mitofusin)
- MEF2 (Mef2p)
- CTRG_04676 (guanine nucleotide exchange factor)
- SEC4 (Rab family GTPase)
- SUP35 (translation termination factor GTPase eRF3)
- TUB4 (gamma-tubulin)
- RIA1 (GTPase)
- IFM1 (translation initiation factor 2)
- MTG2 (putative GTPase)
- CTRG_04976 (ribosome dissociation factor GTPase)
- PMA1 (H(+)-exporting P2-type ATPase)
- MSI3 (adenyl-nucleotide exchange factor)
- EFT2 (elongation factor 2)
- TUF1 (translation elongation factor Tu)
- CRL1 (Rho family GTPase)
- TEM1 (Ras family GTPase)
- RSR1 (Ras family GTPase)
- GSP1 (Ran GTPase)
- TUB2 (beta-1 tubulin)
- CTRG_01398 (putative acid anhydride hydrolase)
- CTRG_02081 (uncharacterized protein)
- TEF2 (translation elongation factor EF-1 alpha)
- CTRG_00283 (dynamin-related GTPase)
- SAR1 (Arf family GTPase)
- CTRG_04392 (ERMES complex Ca(2+)-binding regulatory GTPase)
- GCD11 (translation initiation factor eIF2 subunit gamma)
- CTRG_04369 (elongation factor Tu, mitochondrial precursor)
- CTRG_03582 (uncharacterized protein)
- CET1 (polynucleotide 5'-phosphatase)
- RAS1 (Ras family GTPase)
- VPS1 (dynamin-like GTPase)
- RAS2 (Ras2p)
- DNM1 (dynamin-related GTPase)
- CTRG_01147 (uncharacterized protein)
- FUN12 (translation initiation factor eIF5B)
- MDR1 (Mdr1p)
- RHB1 (putative GTPase)

GO term: ribonucleoside triphosphate phosphatase activity
Catalysis of the reaction: a ribonucleoside triphosphate + H2O = a ribonucleoside diphosphate + H+ + phosphate.
Identifier: GO:0017111
Synonyms: NTPase activity
Parent terms: is a pyrophosphatase activity
Child terms with annotated genes: GTPase activity (37); ATP hydrolysis activity (43)
